G-protein coupled receptor heterodimeric complex
Homo sapiens, Enrichr library Jensen COMPARTMENTS

Set type: proteins located in a subcellular compartment
Resource: http://compartments.jensenlab.org/

Genes (12):
- ADRA2A (adrenoceptor alpha 2A)
- CYSLTR1 (cysteinyl leukotriene receptor 1)
- CYSLTR2 (cysteinyl leukotriene receptor 2)
- GHSR (growth hormone secretagogue receptor)
- KIT (KIT proto-oncogene, receptor tyrosine kinase)
- KNG1 (kininogen 1)
- OPRD1 (opioid receptor delta 1)
- OPRK1 (opioid receptor kappa 1)
- OPRM1 (opioid receptor mu 1)
- RTP4 (receptor transporter protein 4)
- SPINK5 (serine peptidase inhibitor Kazal type 5)
- TOX (thymocyte selection associated high mobility group box)
